Organism: Homo sapiens
Source: Harmonizome dataset DGIdb Drug Targets 2026
Set type: drug
Association: protein-drug associations by data aggregation and curation
Measurement: association by data aggregation

Genes (8):
PKD2L1 ASIC1 GAA THPO HIF1A DRD1 HSD17B10 CYP2D6

Set: BENZAMIL
A pyrazine that has formula C13H14ClN7O. (Chemical Entities of Biological Interest Ontology, CHEBI_34558)
Link: https://dgidb.org/results?searchType=drug&searchTerms=BENZAMIL
